Organism: Homo sapiens
Source: ChEA3 tissue library, heart
Content: genes co-expressed with the factor in samples of this tissue

Co-expressed genes (300):
SFN, VGF, ARHGAP40, HLA-G, GARIN1B, GRM4, SOX14, SLC32A1, PTPRN, C7orf57, PLAU, GAL, TUBB2B, NUDT15, MAB21L4, TLX3, ANKRD33, TMPRSS11E, MAGEB17, UPP1, SPATA16, PYDC1, HMGA1, GLIPR1L1, RTBDN,
AADACL3, STMN4, RESP18, SEMG1, KRT75, LYPD3, TBXT, TUBB2A, LPO, CHRNA9, KCNF1, LGALS7B, SOX15, EBI3, MSGN1, ST14, PADI3, DPEP3, CAPG, ANO9, TRBC2, SNCB, SPANXC, ENTPD2, GABRD,
ZNF165, LLNLF-173C4.2, MROH3P, ENO2, C1QL2, OR52A1, C1orf94, KLC3, POU2F3, PKP3, CLDN7, EVX1, TPSP2, TNS4, CD164L2, PALM3, SP5, TAC1, HPDL, HMX1, F2RL1, MIXL1, ZIC2, FBXL16, NECAB2,
UNC5A, TUBB2BP1, PAEP, MMP9, CRB3, RDH8, PYY, RAX, GAPDHP63, SPINT1, GAPDHP44, GRB7, CLDN3, TUBB3, GAPDHP37, PPP2R2C, LSR, RP11-44N17.1, CCDC92B, CER1, SYT5, BAIAP3, FZD10, RTN4R, GH2,
GJB3, DLX2, FGF4, GDAP1L1, RP11-88I21.1, CALHM3, KIF21B, LTB, B3GAT1, ELMO3, SMIM24, TBX6, CHGA, KRT16P1, KREMEN2, MMP13, EPHA1, TMEM132D, CDX4, RPL8, PRSS8, MATK, ITPR3, FAM131B, CRMP1,
DENND1C, MIR9-1HG, GPR143, NOTUM, CLMB, AF165138.7, CDC42BPG, DLL3, ETV4, LMTK3, ACTG1, ATP8B3, GRIK4, C19orf84, PRKCZ, MAST1, HTR2C, STX3, CKMT1A, FBXO2, WNT3A, GAPDHP51, DKK4, BCL2L12, GAPDHP46,
ADGRG5, TAGLN3, TTC9, SH2D3A, GRHL3, RAB38, AC104131.1, LRRC8A, LCK, CLDN6, PDE6G, NTS, CPNE9, COL7A1, CTD-2311M21.2, CYP2S1, CKMT1B, UBBP4, INA, SSC4D, GAPDHP65, KRT16P3, KLHL17, KIF1A, SUSD3,
METTL27, TBX1, SNAI1, PYCARD, POU3F1, ZNF581, CDH1, MMP3, GAPDHP29, CRYBG2, NYAP1, TTC9B, CLIP2, FKBP1B, RPS6KA1, SLC7A10, ADGRB1, HRK, GRIK5, DBNDD1, RBPJL, EPHX3, CARMIL2, MATN4, SEPHS1,
P2RX2, GNG4, CORO2A, WNT8A, RTP1, FGF17, PLEKHG6, L1CAM, EPHA10, OCIAD2, SHISAL2B, KCNN4, ACHE, C10orf55, KDF1, MAGEA2B, KRT16P2, LARGE2, EOMES, KRTCAP3, HSD17B14, KCNQ2, C19orf33, GSC, CATSPERQ,
CD177, SLC4A11, CDC20, TCF7, LZTS1, SP7, PLEKHN1, ABRACL, NGEF, LGALS7, IGFBP2, MEPE, ESPN, AEN, DCLK1, NAT16, RP11-34P13.15, SPP1, FTLP14, RP11-104D3.2, EEF1A1P38, SOCS1, RAB25, PMEL, EEF1A1P17,
GALE, PKM, RHBDF1, KIF5C, GRPR, CD19, AP1M2, NGB, FBL, MESP1, MESP2, WNT7A, ZFP42, CBLC, KLK6, BRSK2, CTD-2063L20.1, RBP1, DUSP5, PKMYT1, EEF1A1P34, CALB1, CDX1, ALPL, CEP85,
PSRC1, DRD4, EEF1A1P24, ORAI1, BBC3, CYP26A1, RPSAP49, CTB-88F18.3, FSCN1, CKS2, FCHO1, EEF1A1P14, MYEOV, RASGEF1A, TMPRSS2, IL11, CPSF4, IFITM1, EEF1A1P6, CORO7, KLK13, RP11-627K11.1, GPR3, KYAT1, LLNLF-176F2.1

Transcription factor: BARX1 (BARX homeobox 1)
